ClinVar Gene-Phenotype Associations 2025
Organism: Homo sapiens
Source: Harmonizome
SNP-phenotype associations curated by ClinVar users from various sources

MECP2 (Bruxism; A sleep disorder that involves involuntarily grinding or clenching of the teeth while sleeping. (Human Disease Ontology, DOID_2846))
ATP1A4, CLDN10, CNNM2, TRPM6 (Hypomagnesemia; An abnormally decreased magnesium concentration in the blood. (Human Phenotype Ontology, HP_0002917))
RGS9BP (Bradyopsia)
ACVRL1, ENG, GDF2, SMAD4 (Telangiectasia)
PLG (Dysplasminogenemia)
DDI2 (Retinoschisis)
BNC2, KLF6 (Hypotension; Blood pressure that is abnormally low. (Experimental Factor Ontology, EFO_0005251))
SUOX (Sulfocysteinuria)
FGFR2 (Acrocephalosyndactyly)
FANCM (Azoospermia; A condition of suboptimal concentration of SPERMATOZOA in the ejaculated SEMEN to ensure successful FERTILIZATION of an OVUM. In humans, oligospermia is defined as a sperm count below 20 million per milliliter semen. (Experimental Factor Ontology, EFO_0000279))
NEB (Dysphagia; Difficulty in swallowing. (Human Phenotype Ontology, HP_0002015))
SLC39A8 (SLC39A8-)
MEN1 (Gigantism)
CFAP53 (Dextrocardia)
FBXW4, TP63 (Ectrodactyly; A condition in which middle parts of the hands and/or feet (digits and meta-carpals and -tarsals) are missing giving a cleft appearance. The severity is very variable ranging from slightly hypoplastic 3rd toe/fingers over absent 2nd or 3rd toes/fingers as far as oligo- or monodactyl hands and/or feet. (Human Phenotype Ontology, HP_0100257))
TSFM (Encephalomyopathy)
BLVRA (Hyperbiliverdinemia)
COL2A1 (Collagenopathies)
SLC30A10, SLC39A14 (Hypermanganesemia)
ABCB11 (Pruritus; Pruritus is an itch or a sensation that makes a person want to scratch. This term refers to an abnormally increased disposition to experience pruritus. (Human Phenotype Ontology, HP_0000989))
SMARCA4 (Otosclerosis; Formation of spongy bone in the labyrinth capsule which can progress toward the STAPES (stapedial fixation) or anteriorly toward the COCHLEA leading to conductive, sensorineural, or mixed HEARING LOSS. Several genes are associated with familial otosclerosis with varied clinical signs. (Experimental Factor Ontology, EFO_0004213))
TRIM63 (CARDIOMYOPA)
PNPLA6, SPG7, SURF1 (Dysarthria; Dysarthric speech is a general description referring to a neurological speech disorder characterized by poor articulation. Depending on the involved neurological structures, dysarthria may be further classified as spastic, flaccid, ataxic, hyperkinetic and hypokinetic, or mixed. (Human Phenotype Ontology, HP_0001260))
CPLANE1 (Jaundice; Yellow pigmentation of the skin or sclera due to bilirubin, which in turn is the result of increased bilirubin concentration in the bloodstream. (Human Phenotype Ontology, HP_0000952))
SLC12A3 (Hypermagnesemia; An abnormally increased magnesium concentration in the blood. (Human Phenotype Ontology, HP_0002918))
GMPPA (Alacrima; Absence of tear secretion. (Human Phenotype Ontology, HP_0000522))
COL2A1 (Collagenopathy)
KMT2A, SMARCA2 (Hirsutism; Abnormally increased hair growth referring to a male pattern of body hair (androgenic hair). (Human Phenotype Ontology, HP_0001007))
COL7A1, RSPO4 (Anonychia; Aplasia of the nail. (Human Phenotype Ontology, HP_0001798))
MEN1 (Lipoma; A benign, usually painless, well-circumscribed lipomatous tumor composed of adipose tissue. (Experimental Factor Ontology, EFO_0000759))
